Organism: Mus musculus
Source: Gene Ontology annotations
Aspect: biological process
Evidence codes: ISO sequence orthology

Genes annotated directly (2):
- G6pd2 (glucose-6-phosphate dehydrogenase 2): involved in, ISO
- G6pdx (glucose-6-phosphate dehydrogenase X-linked): involved in, ISO

Further genes annotated to more specific terms (174):
Bcl2l13, Pygl, Prpsap1, Prps2, Ak4, Papss2, mt-Nd6, Ldhc, Gmps, Upp1, Cox6b2, Ampd2, Impdh2, Atp5pb, Ak2, Ak9, Ndufb11, Gucy2g, Papss1, Ndufa13, Ctps2, Ndufb6, Nme5, Ak1, mt-Nd3,
Aldoa, Ndufs8, Ptger2, Mims2, Adss1, Ndufa7, Nudt2, Pth2, Nppa, Hprt1, Atp5f1c, Ndufa1, Gucy1b2, Ptger4, Gart, Rfk, Letmd1, Ndufs4, Nme1, Ndufb10, Atp5mf, Ndufs3, mt-Atp6, Stoml2, Adcy10,
Adcyap1, Ndufa6, Ndufa5, mt-Nd1, Ndufb1, Pnp, Cda, Dhodh, mt-Nd4l, Ndufb7, Gmpr2, Uck1, Atp5mc1, Atp5pd, Nme2, mt-Atp8, Ndufc2, Ndufs6, Ndufb8, Cad, Ampd3, Ndufb4, Ostn, Sdha, Atic,
Ndufa2, Nme3, Nppc, Umps, Slc25a13, mt-Nd2, Adcy7, Paics, Atp5po, Gmpr, Ndufa12, Cartpt, Ndufa11, Gucy2d, Gucy1a1, Atp5mg, Nme4, Adcy8, Nppb, Atp5mc2, Adcy5, Ndufs1, Fam3a, Adcy1, Sdhd,
Adsl, Ndufa8, Atp5f1e, mt-Nd4, Adss2, Adcy6, Gucy2e, Uck2, Npr3, Ndufs5, Ndufb2, Uprt, Atp5me, Atg5lrt, Uckl1, Ndufa10, Gucy2c, Nme7, Npr1, Atp5f1b, Ppat, Gucy2f, Ntsr1, Aprt, Ndufb3,
Guk1, Cmpk1, Ednrb, Ctps1, Ldhd, Ndufab1, Dck, Tgfb1, Ndufv2, Atp5f1d, Ndufa3, Ndufc1, Gucy1a2, Nme9, Pfas, Nme6, Atp5mc3, mt-Nd5, Ak3, Prps1, Ndufa9, Adcyap1r1, Atp5pf, Mthfd1, Adcy2,
Ndufv1, Gucy1b1, Adk, Adcy4, Ptger3, Sdhb, Prps1l3, Adcy9, Impdh1, Ada, Ndufb5, Atp5f1a, Npr2, Ndufs7, Ndufs2, Lipa, Ndufv3, Cox11, Ampd1, Sdhc, Upp2, Adcy3, Prpsap2, Ndufb9

GO term: ribose phosphate biosynthetic process
The chemical reactions and pathways resulting in the formation of ribose phosphate, any phosphorylated ribose sugar.
Identifier: GO:0046390
Synonyms: ribose phosphate anabolism; ribose phosphate biosynthesis; ribose phosphate formation; ribose phosphate synthesis
Parent terms: is a ribose phosphate metabolic process; is a organophosphate biosynthetic process; is a carbohydrate derivative biosynthetic process
Child terms with annotated genes: 5-phosphoribose 1-diphosphate biosynthetic process (6); ribonucleotide biosynthetic process (169)
